# chromosome segregation

Organism: Mus musculus
Source: Gene Ontology annotations
Aspect: biological process
Evidence codes: IBA biological aspect of ancestor; IDA direct assay; IEA electronic annotation; IGI genetic interaction; IMP mutant phenotype; ISO sequence orthology; ISS sequence or structural similarity; NAS non-traceable author statement

The process in which genetic material, in the form of chromosomes, is organized into specific structures and then physically separated and apportioned to two or more sets. In eukaryotes, chromosome segregation begins with the condensation of chromosomes, includes chromosome separation, and ends when chromosomes have completed movement to the spindle poles.

Genes annotated directly (55):
- Bex6 (brain expressed family member 6): involved in, ISO
- Brd4 (bromodomain containing 4): acts upstream of or within, IMP (occurs in epiblast cell) PMID:16339075
- Bub1 (BUB1, mitotic checkpoint serine/threonine kinase): acts upstream of or within, IMP (occurs in fibroblast) PMID:17938250
- Cdca2 (cell division cycle associated 2): acts upstream of or within, IDA PMID:22801782 | involved in, IBA
- Cdk5rap2 (CDK5 regulatory subunit associated protein 2): involved in, ISS; IBA; IEA; ISO
- Cenpc1 (centromere protein C1): involved in, NAS PMID:36085283; ISS; ISO
- Cenpe (centromere protein E): involved in, ISO
- Cenph (centromere protein H): acts upstream of or within, ISO PMID:11500386 | involved in, NAS PMID:36085283; IBA
- Cenpi (centromere protein I): involved in, NAS PMID:36085283
- Cenpk (centromere protein K): involved in, NAS PMID:36085283
- Cenpl (centromere protein L): involved in, NAS PMID:36085283
- Cenpm (centromere protein M): involved in, NAS PMID:36085283
- Cenpn (centromere protein N): involved in, NAS PMID:36085283; IEA
- Cenpo (centromere protein O): involved in, NAS PMID:36085283
- Cenpp (centromere protein P): involved in, NAS PMID:36085283
- Cenpq (centromere protein Q): involved in, NAS PMID:36085283
- Cenps (centromere protein S): involved in, NAS PMID:36085283
- Cenpt (centromere protein T): involved in, NAS PMID:36085283; ISS; IBA; IEA; 1 more
- Cenpu (centromere protein U): involved in, NAS PMID:36085283
- Cenpv (centromere protein V): acts upstream of or within, IMP PMID:34764261
- Cenpw (centromere protein W): involved in, NAS PMID:36085283; ISS; IBA; ISO
- Cenpx (centromere protein X): involved in, NAS PMID:36085283
- Cfap100 (cilia and flagella associated protein 100): involved in, IMP PMID:40593606; ISO
- Ckap2l (cytoskeleton associated protein 2-like): acts upstream of or within, IMP PMID:24260314
- Diaph3 (diaphanous related formin 3): acts upstream of or within, IMP PMID:27848932
- Dsn1 (DSN1 homolog, MIS12 kinetochore complex component): involved in, IEA
- Esco2 (establishment of sister chromatid cohesion N-acetyltransferase 2): acts upstream of or within, IMP PMID:22101327
- Espl1 (extra spindle pole bodies 1, separase): acts upstream of or within, IGI with Pttg1 (occurs in fibroblast) PMID:16533945
- Fbxo30 (F-box protein 30): acts upstream of or within, IMP PMID:30980108
- Itgb3bp (integrin beta 3 binding protein (beta3-endonexin)): involved in, NAS PMID:36085283
- Knl1 (kinetochore scaffold 1): acts upstream of or within, IMP (occurs in progenitor cell) PMID:31197172
- Knstrn (kinetochore-localized astrin/SPAG5 binding): involved in, IEA; ISS; ISO
- Mis12 (MIS12 kinetochore complex component): acts upstream of or within, ISO | involved in, ISS; IEA; ISO
- Mis18a (MIS18 kinetochore protein A): acts upstream of or within, IMP PMID:22516971
- Mki67 (antigen identified by monoclonal antibody Ki 67): involved in, ISS; IBA; ISO
- Naa60 (N(alpha)-acetyltransferase 60, NatF catalytic subunit): involved in, ISS; IBA
- Ndc80 (NDC80 kinetochore complex component): involved in, NAS PMID:18455984; ISS; IEA; ISO
- Ndel1 (nudE neurodevelopment protein 1 like 1): involved in, IBA; IEA; ISO
- Nek2 (NIMA (never in mitosis gene a)-related expressed kinase 2): acts upstream of or within, IMP (occurs in blastoderm cell) PMID:19117032 | involved in, IBA; IEA; ISO
- Nuf2 (NUF2, NDC80 kinetochore complex component): involved in, NAS PMID:18455984
- Pmf1 (polyamine-modulated factor 1): involved in, ISS; IBA; IEA
- Ppp1r7 (protein phosphatase 1, regulatory subunit 7): acts upstream of or within, IDA PMID:22801782 | involved in, IBA
- Pttg1 (pituitary tumor-transforming gene 1): acts upstream of or within, IGI with Espl1 (occurs in fibroblast) PMID:16533945
- Rgs14 (regulator of G-protein signaling 14): involved in, IMP PMID:15525537
- Ska1 (spindle and kinetochore associated complex subunit 1): involved in, IEA; IBA
- Ska2 (spindle and kinetochore associated complex subunit 2): involved in, IEA; IBA
- Ska3 (spindle and kinetochore associated complex subunit 3): involved in, IEA; IBA
- Smc5 (structural maintenance of chromosomes 5): acts upstream of or within, IMP PMID:26919979
- Spc24 (SPC24, NDC80 kinetochore complex component, homolog (S. cerevisiae)): involved in, NAS PMID:18455984; IBA
- Spc25 (SPC25, NDC80 kinetochore complex component, homolog (S. cerevisiae)): involved in, NAS PMID:18455984; IEA; ISS; IBA; 1 more
- Tlk2 (tousled-like kinase 2 (Arabidopsis)): involved in, ISS; IBA; ISO
- Top2a (topoisomerase (DNA) II alpha): acts upstream of or within, IMP PMID:11835580; IDA PMID:7842491 | involved in, IEA; ISO
- Top3b (topoisomerase (DNA) III beta): acts upstream of or within, IMP PMID:12591952
- Usp44 (ubiquitin specific peptidase 44): involved in, IMP PMID:23187126
- Uvrag (UV radiation resistance associated gene): involved in, IMP PMID:22542840

Genes annotated directly: involved in, ISS; ISO (8):
Incenp Ppp2r1a Mtcl1 Setdb2 Ddx3x Hjurp Bex4 Abraxas2

Genes annotated directly: involved in, IEA; ISO (5):
Arl8b, Brca1, Cenpf, Firrm, Rps3

Genes annotated directly: involved in, ISS; IEA; ISO (11):
Mtcl2, Sgo1, Phf13, Ercc2, Nek6, Ccdc86, Ciao2b, Srpk1, Ntmt1, Spag5, Rcc1

Genes annotated directly: involved in, IBA (5):
Dlgap5, Nde1, Tlk1, Top1, Ttk

Complexes and other annotated entities (2):
- Kinetochore CCAN complex: involved in, NAS PMID:36085283
- Ndc80 complex: involved in, NAS PMID:18455984

Further genes annotated to more specific terms (261):
Atf6b, Psrc1, Seh1l, Terb1, Washc1, Khdc3, Kntc1, Tex14, Smc3, Recql5, Cdt1, Chmp1a, Abraxas1, Fancd2, Ankrd53, Sycp3, Plk1, Spidr, Tubgcp3, Champ1, Tubgcp4, Eml4, Cenpa, Terb2, Syce1,
Prc1, Dicer1, Rnf212, Kif3b, Haus8, Csnk1d, Msh4, Prdm9, Actr3, Lzts2, Kif18b, Syce1l, Chmp2b, Tubgcp2, Iho1, Septin1, Map1s, Spata22, Mapre2, Rrs1, Haspin, Kash5, Nsl1, Mei1, Kifc1,
Ccnb1, Rhoa, Stag1, Akap8, Vps4a, Ppp2r1b, Tpx2, Atm, Tubgcp6, Stag3, Cdc20, Akap8l, Spice1, Sack1d, Kif11, Haus4, Ccdc69, Ccne2, Mlh1, Ncapd2, 1700009N14Rik, Cdca8, Haus2, Cep63, Asb7,
Skp1, Ncaph2, Nudc, Meikin, Cltc, Brca2, Terf1, Kif23, Kif2b, Bag6, Dctn2, Mzt1, Haus1, Ehmt2, Chmp7, Ncaph, Ankrd31, Mnd1, Mlh3, Mei4, Hdac3, Rab24, Kat2b, Ndc1, Gtf2b,
Dmc1, Sgo2b, Pten, Vps4b, Tubg2, Rec8, Map9, H3f3c, Syde1, Dis3l2, Trappc12, Tex12, Tex15, Nusap1, Ccdc61, Kansl1, Kifc5b, Kif15, Prickle1, Kpnb1, Brip1, Msh5, Kansl3, Zw10, Aaas,
Mcmdc2, Aurkb, Arhgap33os, Tex11, Gem, Poldip2, Dnmt3c, Mre11a, Snhg15, Ncapg2, Bcas2, Sun1, Tubb1, Sirt1, Ccne1, Ddb1, Rangrf, Ino80, Kif2a, Bub3, Spo11, Hormad1, Haus6, Haus3, Flna,
Haus7, Spdya, Syce3, Becn1, Arhgef10, Aurka, Fmn2, Bend2, Cep57l1, Mad2l1, Stard9, Kif14, Pinx1, Chmp2a, Gcna, Katnb1, Lats1, Wrap73, Cit, Racgap1, Zfp207, 4930447C04Rik, Numa1, Actr2, Ncor1,
Sac3d1, Trip13, Ncapd3, Sycp1, Lsm14a, Birc5, Klhdc8b, Haus5, Spdl1, Chmp4c, Aspm, Tubgcp5, Sgo2a, 1700028K03Rik, Majin, Chmp3, Mybl2, Ago4, Nup62, Klhl22, Psmc3ip, Smc1a, Cdc23, Rab11a, Stag2,
Map10, Zcwpw1, Smarcad1, Ube2b, Kat5, Kif22, Chek2, Chmp1b, Eml3, Sirt7, Mapre3, Nipbl, Smc2, Misp, Ccdc66, Tex19.1, Bccip, Top3a, Cep192, Uhrf1, Mapre1, Zwint, Smc4, Ran, Rasl2-9,
Chmp6, Mad1l1, Syce2, Cpeb1, Mael, Meioc, Pibf1, Clasp2, Washc5, Rad21l, Dcaf13, Fbxo5, Rb1, Ncapg, Chmp5, Golga2, Cul3, Ccnb2, Meiob, Tubg1, Top2b, Kif18a, Hormad2, Morc2b, Kif4,
Tubb5, Fbxo47, Cenatac, Shoc1, M1ap, Clasp1, Wapl, Cep57, Kif2c, Ccnb1ip1, Rnf212b

Identifier: GO:0007059
Synonyms: chromosome division
Parent terms: is a cell cycle process
Child terms with annotated genes: spindle assembly (113); chromosome separation (16); nuclear chromosome segregation (258)
